Cell type: Myeloid cells, Embryoid body
Species: Homo sapiens
Database: singleCellBase
Subtypes: CD34 myeloid cells
Papers: Expression of RUNX1-ETO Rapidly Alters the Chromatin Landscape and Growth of Early Human Myeloid Precursor Cells
Tissue: Embryoid body

Markers, PMID 32460028 (1):
SPINK2
